Transcription factor: MSX2 (msh homeobox 2)
Species: Homo sapiens
Database: ChEA3 tissue library, hematopoietic
Content: genes co-expressed with the factor in samples of this tissue

Co-expressed genes (300):
NES, DIO3, MSX2P1, HAND1, SLCO2A1, SPRY4, SALL1, EVX1, PODXL, NKX1-2, SOX17, BAMBI, LIN28A, PRTG, MYL7, CLDN6, OR7E101P, KRT16P1, FTH1P2, KRT16P2, FBN2, SHISA6, SP6, RPRM, FLRT3,
TENM3, KRT16P3, SFRP2, APLNR, RP11-359E7.3, IRS4, TUBB2B, OR5H5P, SP5, NTS, COL26A1, GJA1, MAP1B, BMP4, ARHGAP40, KRT8, COL11A1, MATN3, ZIC3, PCDHA12, LRRN1, ITLN2, ACTC1, ZIM2, LHX1,
TBX3, SHISA3, DOK4, ADAMTS19, FTH1P15, CST1, MRPS31P2, NLGN4X, VANGL2, MEX3A, HAPLN1, SYTL5, FREM2, PEG10, PITX2, LYPD6, RHOBTB3, CST2, COL4A6, TBXT, PCDHA11, TEAD2, CCKBR, TEAD1, DAB2IP,
LIN28B, LGR5, GATA4, GATA6, KRT18, CDX2, SAMD11, ISM1, OLFM2, KB-1269D1.8, FERMT2, ANO4, EFNB3, TRABD2B, NRCAM, SLC39A2, RPSAP70, CRABP2, CDH2, CFC1B, RGS5, MAGEB17, CACNG7, IGFBPL1, LLFOS-48D6.2,
ADAMTS9, CACNA2D2, L1CAM, PFN2, ALPK3, BTF3L4P3, CLVS2, ANKRD1, RP11-415I12.2, AC009014.3, GPR37, NUAK1, HAS2, GPRC5B, RCOR2, SMAD6, NEFL, ABHD6, CGNL1, DLG5, SC5D, FSCN1, CNTNAP2, CALCR, CST4,
CH17-140K24.5, TBX20, EFS, ATP12A, CFC1, HNRNPA1P16, FIG4, UCHL1, RP11-746P2.3, HSPB8, PTN, CRIPTO, MARK1, ODAM, GSC, KIF5C, MACROH2A2, RSPO2, WLS, COL5A2, MLLT11, SIPA1L2, GPR50, SEPTIN10, NKAIN1,
AFDN, GPAT2, FRAS1, CCND1, ELAVL4, UNC5B, PCDHGC4, ADGRL2, FAM163B, GLI3, HOXC5, HMX1, ITGAV, RP11-443I9.1, LAMA1, MSANTD3-TMEFF1, HAND2, PHOX2A, DDC, PRIMA1, PTMS, ANTXR1, VSTM2B, FBN3, RPS4XP9,
BMP2, UNC5C, GRP, SCG2, C4orf51, SLC7A8, FBXL7, MTUS1, ZNF423, FAM167A, RBFOX2, SERPINH1, PRPH, CNTFR, MYO3A, MYO1B, RP11-40A7.2, PHYHIPL, MYCN, P3H2, IGF2BP3, TLX2, PRSS12, ISL1, MARCHF11,
PCDHA2, SMARCA1, FLT1, STMN2, FZD7, TCEAL7, NEFM, TUB, PRR9, KLHL4, TAGLN3, PLPPR5, DISP3, RPSAP10, CER1, HCN4, GAL, SHC3, CHRM2, SOX9, DPYSL4, TBX2, ANK2, GRID2, IGF2BP1,
RP11-192C21.1, MTARC1, PCDHB4, MAB21L1, MMP15, COL4A1, VIP, HRH3, MAP2, RASL11B, PRSS35, SLC18A3, LEFTY2, SYNPO2, MCHR1, CHST8, PIGM, EMX1, RAB15, ST8SIA2, GAP43, PWWP3B, ENAH, PDZD4, CAMSAP3,
ST6GALNAC3, DKK1, PHF21B, NMNAT2, HOXC8, ZIC2, CPLX2, CACNG4, ATP11C, SYN2, DBN1, TH, MAB21L2, EDNRA, KITLG, SFRP1, SLITRK6, CDH11, GAL3ST3, INA, KIF21A, PCDHA8, TRIM67, ADAMTS12, CTD-2651B20.2,
ADORA1, SNAP91, KIF1A, HOXC4, RP11-66N5.2, PCDHB6, ALCAM, RPL23AP20, AMOTL2, GSTA3, SNX7, LEFTY1, SYT4, CAMSAP2, NXPH2, FBLN2, SPATS1, CRMP1, GSTA2, COL5A1, ITGB1, NAV2, ASCL1, C14orf132, ARHGAP11A
